microRNA set: adherens junction maintenance (GO:0034334)
Species: Mus musculus
Database: miEAA, GO Annotations indirect mature

microRNAs (10):
mmu-miR-190a-5p mmu-miR-15a-5p mmu-miR-541-5p mmu-miR-1298-5p mmu-miR-24-3p mmu-miR-297a-5p mmu-miR-125b-2-3p mmu-miR-224-5p mmu-miR-301b-3p mmu-miR-23a-3p
